LINC00280
Homo sapiens, Enrichr library lncHUB lncRNA Co-Expression

Set type: genes whose expression correlates most with the named gene across public RNA-seq samples
Resource: https://amp.pharm.mssm.edu/lnchub/

Genes (100):
ABCA9, ACVRL1, ADAMTS2, ANGPTL2, APBA1, BEND6, BPIFB4, C1QTNF2, CCDC59, CD209, CD248, CD99, CDK4, CFD, CMC4, CNBD1, CNOT2, CNRIP1, COL5A3, COLGALT2, CTDSP2, DBN1, DENND2A, DHRS13, DPT,
EBF1, EBF2, EID3, ERAL1, EXOC1L, F13A1, FAM43B, FOLR2, FRS2, FSTL1, FYN, GASK1A, GDI1, GFPT2, GPC6, GRK5, HIC1, HSPA12B, INKA2, ITGA5, KCNB2, KCNMB4, LAMA4, LLPH, LPAR1,
LRRC10, LRRC4B, MARCKS, MEDAG, MFAP5, MUC7, MYO18A, NFYB, NLGN4Y, NOPCHAP1, OR2Y1, OR4F17, OR4F4, OR4F5, OR6C74, OR6C76, PABIR1, PALM, PDE7B, PLAC9, PLAGL1, PLPP7, PLPPR4, POLR3B, PRND,
PRR27, PTAR1, RGL1, RPS4Y1, S1PR2, SCARA5, SEMA6B, SERTM1, SGCG, SLC41A2, SLCO1C1, SMC5, SOBP, SRPX, STATH, TCEAL7, TCF21, TRIL, TSC22D4, TSPAN31, VASH2, VEGFD, ZCCHC18, ZFY, ZNF385A
